PMC1779567__F6
Homo sapiens, Harmonizome dataset PFOCR Pathway Figure Associations 2023

Functional dissection of signaling modules in human TReg cells (Pathway Figure Optical Character Recognition, )

Study: PMC1779567
Link: https://pfocr.wikipathways.org/figures/PMC1779567__F6.html
Set type: pathway

Genes (24):
APC, FADD, FHIT, FOXP3, GATA3, ID2, IL7R, LGALS1, LGALS3, MDM2, MYC, MYO18A, PIM1, PTTG1, S100A4, SATB1, STAT4, STAT6, TCF7, TNFRSF10B, TNFRSF18, TP53, TP53INP1, TRAF1
